autosomal recessive inherited pseudoxanthoma elasticum
Homo sapiens, GenCC gene-disease validity submissions

Identifier: MONDO:0009925

Genes (2):
- ABCC6 (ATP binding cassette subfamily C member 6): strong (autosomal recessive, Labcorp Genetics (formerly Invitae)) PMID:121188 PMID:121296; definitive (autosomal recessive, Laboratory for Molecular Medicine); supportive (autosomal recessive, Orphanet) PMID:20032990 PMID:20301292; definitive (autosomal recessive, G2P) PMID:10811882 PMID:10835642; 2 more
- ENPP1 (ectonucleotide pyrophosphatase/phosphodiesterase 1): supportive (autosomal recessive, Orphanet) PMID:25615550
